positive regulation of protein monoubiquitination
Gallus gallus, Gene Ontology annotations

Any process that activates or increases the frequency, rate or extent of protein monoubiquitination.

Identifier: GO:1902527
Synonyms: positive regulation of protein monoubiquitinylation; positive regulation of protein monoubiquitylation; up regulation of protein monoubiquitination; up regulation of protein monoubiquitinylation; up regulation of protein monoubiquitylation; up-regulation of protein monoubiquitination
Parent terms: is a positive regulation of protein ubiquitination; is a regulation of protein monoubiquitination
Regulates: positively regulates protein monoubiquitination
Aspect: biological process
Evidence codes: IEA electronic annotation

Genes annotated directly (3):
- FANCM (Fanconi anemia complementation group M): involved in, IEA
- PEF1 (penta-EF-hand domain containing 1): involved in, IEA
- PDCD6 (programmed cell death 6): involved in, IEA
